# Thoracic thymus_CT1_CD8aa(II) thymocyte

Organism: Homo sapiens
Source: Harmonizome dataset HuBMAP ASCT+B Annotations
Set type: cell type
Association: gene-cell type associations from curated genetic association studies
Measurement: association by various assays and literature curation

Genes (9):
- ACTN1 (actinin alpha 1)
- CD7 (CD7 molecule)
- HCST (hematopoietic cell signal transducer)
- IKZF2 (IKAROS family zinc finger 2)
- CTSW (cathepsin W)
- SMC4 (structural maintenance of chromosomes 4)
- MME (membrane metalloendopeptidase)
- SMIM24 (small integral membrane protein 24)
- ZNF683 (zinc finger protein 683)

Link: http://purl.obolibrary.org/obo/CL_0009069
